Relations of Homo sapiens MS4A2 in curated interaction databases, through Pathway Commons

MS4A2 interacts with AKT1 (HPRD) [PMID 19356729]; APP (BioGRID) [PMID 21832049]; CBLB (BioGRID) [PMID 16002993]; FCER1A (HPRD) [PMID 1535625]; GRB2 (HPRD) [PMID 8995445]; HSP90AA1 (HPRD) [PMID 19356729]; LYN (HPRD) [PMID 7528770]; PRKCD (HPRD) [PMID 19356729]; PTPN11 (HPRD) [PMID 9379041]; PTPN6 (HPRD) [PMID 9379041]; SYK (BioGRID) [PMID 8071371]; TMEM86A (IntAct/BioGRID) [PMID 32296183]; VAV1 (BioGRID) [PMID 8900182].
MS4A2 is in a complex with CLEC4E (CORUM) [PMID 28751441].